Organism: Pseudomonas aeruginosa PAO1
Source: Gene Ontology annotations
Aspect: biological process
Evidence codes: IBA biological aspect of ancestor; IEA electronic annotation

Genes annotated directly (3):
- ndk (nucleoside diphosphate kinase): involved in, IEA
- PA2268 (hypothetical protein): involved in, IEA; IBA
- pyrG (CTP synthetase): involved in, IEA; IBA

Further genes annotated to more specific terms (1):
- pyrH (uridylate kinase)

GO term: CTP biosynthetic process
The chemical reactions and pathways resulting in the formation of CTP, cytidine 5'-triphosphate.
Identifier: GO:0006241
Synonyms: CTP anabolism; CTP biosynthesis; CTP formation; CTP synthesis
Parent terms: is a nucleoside triphosphate biosynthetic process; is a pyrimidine ribonucleoside triphosphate biosynthetic process; is a pyrimidine ribonucleotide biosynthetic process; is a CTP metabolic process
Child terms with annotated genes: 'de novo' CTP biosynthetic process (3)
